Gene set: Heart Hemorrhage MP:0009698
Species: Mus musculus
Database: Enrichr library MGI Mammalian Phenotype Level 4 2024
Set type: genes associated with a phenotype
Resource: http://www.informatics.jax.org/

Genes (10):
- Carm1 (coactivator-associated arginine methyltransferase 1)
- F7 (coagulation factor VII)
- Ift140 (intraflagellar transport 140)
- Igf2r (insulin-like growth factor 2 receptor)
- Itga4 (integrin alpha 4)
- Lmf1 (lipase maturation factor 1)
- Myh10 (myosin, heavy polypeptide 10, non-muscle)
- Tab1 (TGF-beta activated kinase 1/MAP3K7 binding protein 1)
- Tmsb4x (thymosin, beta 4, X chromosome)
- Wnk1 (WNK lysine deficient protein kinase 1)
